Set: PMC7178451-MSB-16-e9247-s003.xlsx-STAT3 TARGETS UP-Unnamed 1
Species: Homo sapiens
Database: Enrichr library Rummagene signatures
Study: PMC7178451
Set type: gene sets mined from supplementary tables of open-access papers
Resource: https://rummagene.com/

Labelled up (60):
- AKT1 (AKT serine/threonine kinase 1)
- STAT1 (signal transducer and activator of transcription 1)
- MMP9 (matrix metallopeptidase 9)
- SAA1 (serum amyloid A1)
- HSP90AB3P (heat shock protein 90 alpha family class B member 3, pseudogene)
- FOXO3 (forkhead box O3)
- NANOG (Nanog homeobox)
- NANOGP1 (Nanog homeobox pseudogene 1)
- TNFRSF1B (TNF receptor superfamily member 1B)
- IL6R (interleukin 6 receptor)
- RHOU (ras homolog family member U)
- FOXO1 (forkhead box O1)
- TGFB1 (transforming growth factor beta 1)
- IL23R (interleukin 23 receptor)
- BCL2 (BCL2 apoptosis regulator)
- SOX2 (SRY-box transcription factor 2)
- BCL2L1 (BCL2 like 1)
- CCND1 (cyclin D1)
- RORC (RAR related orphan receptor C)
- RORA (RAR related orphan receptor A)
- HGF (hepatocyte growth factor)
- TWIST1 (twist family bHLH transcription factor 1)
- POU2F1 (POU class 2 homeobox 1)
- HSP90AB1 (heat shock protein 90 alpha family class B member 1)
- LCN2 (lipocalin 2)
- MMP3 (matrix metallopeptidase 3)
- IL10 (interleukin 10)
- HSPA4 (heat shock protein family A (Hsp70) member 4)
- FOXP3 (forkhead box P3)
- SAA2 (serum amyloid A2)
- MMP2 (matrix metallopeptidase 2)
- MMP1 (matrix metallopeptidase 1)
- IRF4 (interferon regulatory factor 4)
- VEGFA (vascular endothelial growth factor A)
- MCL1 (MCL1 apoptosis regulator, BCL2 family member)
- FOS (Fos proto-oncogene, AP-1 transcription factor subunit)
- PIK3R1 (phosphoinositide-3-kinase regulatory subunit 1)
- MUC1 (mucin 1, cell surface associated)
- VIM (vimentin)
- IL17F (interleukin 17F)
- ZEB1 (zinc finger E-box binding homeobox 1)
- CRP (C-reactive protein)
- POMC (proopiomelanocortin)
- BATF (basic leucine zipper ATF-like transcription factor)
- NOS2 (nitric oxide synthase 2)
- PIM1 (Pim-1 proto-oncogene, serine/threonine kinase)
- JUNB (JunB proto-oncogene, AP-1 transcription factor subunit)
- CDKN1A (cyclin dependent kinase inhibitor 1A)
- IL23A (interleukin 23 subunit alpha)
- ICAM1 (intercellular adhesion molecule 1)
- FSCN1 (fascin actin-bundling protein 1)
- S1PR1 (sphingosine-1-phosphate receptor 1)
- TIMP1 (TIMP metallopeptidase inhibitor 1)
- HIF1A (hypoxia inducible factor 1 subunit alpha)
- FGF2 (fibroblast growth factor 2)
- PTGS2 (prostaglandin-endoperoxide synthase 2)
- NANOGP8 (Nanog homeobox retrogene P8)
- HSP90AA4P (heat shock protein 90 alpha family class A member 4, pseudogene)
- IL17A (interleukin 17A)
- HSP90AA1 (heat shock protein 90 alpha family class A member 1)
